Vsx2 (visual system homeobox 2)
Mus musculus, ChIP-Atlas target genes

Method: ChIP-seq peaks within 1 kb of the transcription start site, averaged over public experiments; at most 1,000 genes are listed

Genes ranked by mean peak score (999):
Zfp408, Frat1, Alkbh5, Nt5c3, Cs, Pou2f1, Sash1, Zzz3, Ppp6r3, Coq10b, Lztfl1, Brd3, Knl1, Tdrkh, Pbld2, Hnrnph3, Arhgap11a, Sgpp1, Map3k3, Tmem167b, Smc3, Pikfyve, Idh1, Lix1, Cyb5r1,
Anxa5, 1810062G17Rik, Ensa, Eef1akmt1, Anapc15, Atg101, Tesk2, Tmem260, Ccdc107, Prorp, Yif1a, Pacrgl, Hexim2, Ppm1b, Ttc32, H4c18, Rufy3, Usp1, Psmd9, Egf, Fubp1, Dnajb4, Rnft1, H4c17, Sap30bp,
Recql5, Ppm1k, Bsdc1, Rps5, H2ac24, Palb2, Dctn5, Taf5, Tasp1, Ywhaq, Snx17, Eif2b4, Ipo8, Aldh3a2, Imp4, Vma22, Hnrnpc, Utp18, Mbtd1, Miip, Fv1, Insig1, Cwc22, Setmar, Ska1,
Rspry1, Psme3ip1, Syn3, Hacd2, Dus3l, Hjurp, A730008H23Rik, Mgat1, Ttc1, Zfp207, Zfp91, Top2a, Lpxn, Zfp869, Uvrag, Opa3, Synpo2, Tmem161a, Fam124a, Isca1, Zfp524, Fiz1, Dnaaf9, Poc5, Ascc1,
Anapc16, Srm, Tmem259, Mob3a, Izumo4, Pop5, Gtpbp1, Tmem169, Pecr, Setd1b, Pyroxd1, Sel1l, Mtmr9, Zfp317, Med6, Alkbh3, Mcrs1, Elf3, Smarca4, Actl6a, Mpc2, Dcaf6, Rad54l, Prdm9, Zmym4,
Cep85, Dct, Trappc6a, Bloc1s3, Zfp473, Vrk3, Birc6, Lrrc4c, Pus10, Rcc2, Tti2, Gm12258, Gprc5c, Rbm25, AI987944, Ndufs3, Kbtbd4, Polr2j, Elmo2, Snx12, Mvb12a, Ndufs8, Trappc6b, Gpr155, Fdps,
Tmed1, Lurap1l, Pgp, Thra, Med24, Acvr2b, Mtif3, Zswim8, Abtb3, Grik4, Ubr2, Rttn, Neu1, Mak16, AU041133, Eif3f, Serbp1, Tle4, Rbm42, Nipal3, Rsrp1, Cnot1, Gosr1, Cks2, Nlgn2,
Zfand6, Gse1, Nudcd3, Zfp991, Nfatc4, Pogz, Mfap3l, Rragc, Tmem138, Cyb561a3, Zfp608, Cplx4, Rcor1, H2bc4, H2ac6, Rad21, Tmem256, Setd3, Ccnk, Trappc2l, Galns, Fmc1, Slc6a9, Ddx56, Phyh,
Dffa, Kmt2a, Ccdc112, Slc43a2, Ppp2r5a, Mrps17, Myo10, Zfand3, Utp6, Ddx39a, Asmt, Os9, Mecr, Pdxp, Kctd7, Ankrd40, Nufip1, Gpalpp1, Pcyox1l, Epc2, Lmo1, Elac2, Arih1, Fkbp5, Sag,
Elof1, Pagr1a, Rbbp5, Cast, Zbtb3, 9130401M01Rik, Triqk, Ndufa9, Washc2, Mab21l1, Cipc, Luc7l2, Cdhr1, Hacl2, Nucks1, Zfp97, Zfp617, Larp4, Capn10, Kdm4c, Timm17a, Ppme1, C2cd3, Taf6, Cnpy4,
Sar1a, Chd9, Tigd3, Zfp68, Ilf2, Gm38396, Get1, Dusp23, Nbeal1, Leprot, Prkar1b, Dnaaf5, Rtcb, Zfp248, Fam110b, Khsrp, Atp5mc1, Slc25a44, Atp5f1b, Sstr4, Map2k7, Tspyl4, Pla2g15, Gm5165, Slc35b1,
Manbal, Rp1l1, Pdss1, Enpp5, Wdr6, Chordc1, Creld1, Nectin2, Med21, Ptges2, Thyn1, Acad8, Tcerg1, Zkscan5, Zfp566, Surf6, Rpl32, Med31, 4930563E22Rik, Sp2, Snx14, Zfp984, Ist1, Rnf5, Sptlc2,
Eola1, Rnf32, Chchd3, Ngef, Neu2, G3bp2, Rpl26, Timm17b, Pqbp1, H3c6, Selenot, Commd4, Prickle2, Phactr2, Dpy30, Rab40c, Atp6v1f, Hmg20b, Blcap, Riok2, Cyp2u1, Zcwpw1, Mepce, Tmed3, Ngdn,
Ccng1, Tanc1, Fam178b, Pym1, Uvssa, Mon1b, Zfp944, Zfp758, Slc1a7, Acyp2, Hexim1, Snrpd3, Gucd1, Fbxl4, Rab5b, Prpf8, H2ac25, Dpysl4, Pdha1, Ip6k2, Rai1, Cenpc1, Hyal2, Cstf2t, Gbf1,
Mybphl, Myl6, Snrpc, Gripap1, Cenpi, Slc35f5, Prrg2, Nosip, Impg2, Apobec2, Exosc5, Bckdha, Ddx19a, Atp6v0a2, Kctd16, Chmp6, Zfp101, Tspan4, Polr2l, Aldoc, Pfdn4, Adnp, Myocd, Arap1, Snd1,
Prmt5, Zfp703, Grk6, Proser1, Nhlrc3, Hnrnpa1, Cbx5, Wdr17, Tpgs1, Plaat3, Kcnk5, Slco4a1, Ctdp1, Cul2, Wdr20, Tnks2, Ints10, Zwilch, Rpl4, Casp8ap2, Gnas, Dad1, Abhd4, Zfp763, Poldip3,
Uba5, Acad11, Naxd, Prtg, Ptcd3, Polr1a, Slc16a10, H3c7, H2bc9, Palld, Ssbp1, H2bc15, H2ac15, Smyd2, Jam2, Zmat4, Nap1l1, Vps54, Ccdc57, Vangl1, Scd2, Btf3l4, Sec23ip, Mterf2, Gm51425,
Fbxo25, Pik3r3, Nol4, Mrpl24, Mlx, Txnl4b, Dhx38, Snrk, Zfyve26, Rad51b, Hmga1b, Hmga1, Pacsin3, Nme5, Chtop, Lonrf1, Erc1, Mrpl4, Naa10, Serinc4, Hypk, Nadk2, Zfp853, Ulk4, Sall4,
Ttpa, Abcb8, Phip, Tspyl2, Hspa9, Epha3, Galnt7, Rpl38, Acadl, Zfp276, Vps9d1, Fgd4, Zmym6, Rnf180, Mfap1b, Vapa, Supt7l, Slc4a1ap, Slc24a2, 1600014C23Rik, Stat3, Pank4, H4f16, Nudt18, Arrdc4,
Tfip11, Ppp2r3a, Rtl6, Adamts17, Syncrip, Rap1b, Atp6v1h, Zfp960, Rapgef1, Fbxo16, Stpg1, Nceh1, Ankhd1, Crem, Cic, Bmal1, Tspan9, Fam161a, Ubiad1, Rps26, Dcps, Pkia, Ush2a, Katnal2, Cyrib,
Gmppb, Arl4a, Xrn2, Tsn, Ogt, Nme7, Itpk1, Blzf1, Trafd1, Rita1, Ddx54, Pard6b, Ccni, 2010109A12Rik, Tmx2, Med19, Cep350, Zfp943, Zfp942, Sorbs2, Mageh1, Srpra, Foxred1, Acp6, Pip5k1c,
Gatad2b, Lingo2, Pbx2, E2f3, Rgs9, Dhx33, St3gal5, Nsrp1, Trim3, Zhx3, Gmeb2, Dhx16, Zfhx4, Camta2, Esyt1, Timm9, 2700049A03Rik, Osbpl3, Sephs2, Zfp952, Tyw1, Sbds, Sp1, Foxred2, Lin7a,
Zfp607a, Ogfrl1, Mmp17, Mvb12b, Sh2d5, Mro, Cnot6l, Otub1, Sprr2a2, Sprr2a1, Lmo3, Pih1d2, Nkapd1, Gatd3a, Tubd1, Rps6kb1, Cenpu, Mettl17, Glce, Tomm40, Ska2, Ppt1, Prr11, Mtf2, Schip1,
Rnf14, Ptges3, Kat6b, Cep15, Ssbp3, Prxl2b, Dcp1a, Zfyve21, Xrcc3, C8a, Vps37c, Tbc1d10b, Mylpf, Skic3, Arsk, Rpl19, Arid4a, Peak1, Hmg20a, Hip1r, Eif2ak3, Selenof, Hs2st1, Nedd8, Gmpr2,
Atp5mg, Cfap418, Slirp, Rps7, Nrp, Alkbh1, Nlk, Fyco1, Mospd3, Prdm10, Syt16, Eaf2, Shoc2, Ggct, Bbip1, Cenpb, Supv3l1, Eif2b2, Dhx9, Clba1, Serpini1, Pdcd10, Ing4, Slc16a13, Ube2i,
Hnrnph1, Bcas2, Adam22, Zfp146, Cnot3, Mageb3, Ctdspl2, Zkscan2, Iqcb1, Pprc1, Dmap1, Nucb2, Trip12, Fbxo36, Rpia, Otud6b, Pop7, Med23, Mrpl21, Ighmbp2, Aldh9a1, Abhd17b, 1110059E24Rik, Hip1, Kxd1,
Epha7, Gzmm, Ddb1, Slc23a2, Ckmt1, Rap2a, Ezr, Ovol1, Ibtk, Wdr46, Pfdn6, Shb, H4c14, Mthfs, Mnt, 1700008O03Rik, Fsbp, Cdkl4, Rexo1, Pik3c2g, Gabpb2, Rpl34-ps1, Rpl34, Tuba1b, Gm6712,
Nemf, Zfp46, Sema3g, Clcc1, Tmem209, Ssmem1, Hdac4, Steep1, Ice1, H2ac23, Gtf2ird1, Dyrk1b, Ap2a1, Mpp2, Hnrnpa3, Tex261, Snrpa, BC024978, Brwd1, Slc12a4, Pdcd2, Rbm8a, Erich6, Slc33a1, Atp5mj,
Zfp879, Etv1, Fndc5, Ubfd1, Ears2, Syngr3, Ypel4, Stxbp5l, Tkfc, Hykk, Tsga10, Tnpo2, Elk1, Dhx32, Pcdh15, Timm10, Urgcp, Acbd4, Pisd, Msmo1, Nat10, Zfp13, Gm1070, Wdr73, Polg,
Snn, Prpf18, Maea, Kif13a, Calr3, 1700030K09Rik, Mtus1, Zfp119a, Tmem81, Zfyve27, Pkn2, Ogdhl, Mthfsl, Ube2f, Pnisr, Kctd9, Fbxl3, Cdca2, Zc3h12c, Ddx41, Tcf3, Clasp2, Tfpt, Prpf31, Skida1,
Tmem144, Eml2, Rfx2, Ankrd39, Osbp, Vta1, Dnaaf10, Pno1, Rcan1, Vps11, Cercam, Slc39a9, Erh, Bbs2, Tada2b, Cfap184, Pdzph1, Mpzl3, 3300002I08Rik, Hydin, Evi5l, Sipa1l1, Calm2, Tars1, Zc3h11a,
Zbed6, Armc1, Ccz1, Cadm1, Marf1, Mynn, Wtap, Nufip2, Rnpep, Riiad1, Kctd15, Zfp595, Mpp7, Rad51ap1, Ferry3, Alkbh7, Mrps14, Pard3, Vamp1, Uxt, Dcaf15, Uqcrh, Lrrc41, Sh3gl1, Fmn1,
Ubb, Ypel5, Katnal1, Lyve1, Wdr35, Rnh1, Zfp963, Ubxn6, Hdgfl2, Fem1b, Ift56, D3Ertd751e, Ccdc63, Zfp959, Prkdc, Mcm4, Mapk1ip1l, Usf3, Tma7, Mrpl11, Ccdc51, Rbm15, Cln3, Chd7, Ypel1,
Rps28, Ndufa7, Arhgap28, Tedc2, Znhit3, Bcl6, Ranbp9, Prkab1, Dynlt2a2, Dynlt2a3, Pafah2, Nr4a3, Dars2, Lsg1, Rnf26, Vps18, Herpud2, Cul5, Pan2, Dstn, Asb1, Cr1l, Lactbl1, Eps15, Mcph1,
Snx16, Lhfpl7, Setd2, Ap3b1, Gngt1, Map3k12, Phc2, Cdc50a, Ehd1, Rmnd5a, Trmo, Rnf7, Crx, Asb16, Uqcc5, Myt1, Xpnpep3, St13, Myrip, Fdxacb1, Cfap68, Vkorc1, Kctd5, Phlpp1, Glmp,
Zfp979, Specc1l, Leng8, Rnf4, Mindy1, Chkb, Tmem60, Phtf2, Riok3, Ermardl2, Msl2, Kat7, Akr1e1, Sumf1, Zc3h6, Fktn, Rassf7, Rps6ka2, Parp2, Ppm1g, Mri1, Eif1ad, Banf1, Smg9, Matcap2,
2510002D24Rik, Tmem205, Synm, Nudt15, Ccdc159, Med16, Psma1, Kif20a, Brd8, Ruvbl1, Etaa1, Naa25, Ufc1, Tcte3, Hikeshi, BC003965, Itgb3bp, Efcab7, Narf, Arhgef10l, Setx, Nup93, Eef1e1, Brf2, Lrrtm1,
Neu3, Cdkal1, Aph1a, Caprin1, Ube2j2, Ostc, Kdm3a, Cltc, Tox4, Rab2b, Get3, Ciao2a, Ermard, Tmem201, Snrnp70, Ubp1, Cnot11, Btbd8, Cxxc1, 1600014C10Rik, Polr2a, Snupn, Zfp978, H2bc8, H2ac8,
Tmem198b, Exoc3l2, Clasp1, Zfp458, Wdr75, Polr3b, Hyou1, Zfp78, Nfatc2ip, Lap3, Ptp4a3, Nsa2, Gfm2, C9orf72, Cyp51, Zfp870, Stk35, Rab13, Radil, Acbd5, Klhl24, Zfp119b, Luzp1, Zdhhc6, Vti1a,
Mzt2, Ino80e, Hirip3, Rplp2, Dedd, Dpagt1, Ndnf, Zfp58, Per1, Mccc2, Chchd5, H2-T22, Gm6034, Ccdc150, Gm13889, Zfp781b, Tubgcp6, Gm3055, Zbtb25, Uqcrq, Rps6, Clpp, Coq8a, Cops4
